Amenorrhea
Homo sapiens, Harmonizome dataset DisGeNET Gene-Phenotype Associations

Link: https://www.disgenet.org/browser/0/1/0/C0002453
Set type: phenotype
Association: gene-phenotype associations curated from genetic association studies
Measurement: genetic association by data aggregation from genome-wide association and other genetic association studies

Genes (37):
- HFE (homeostatic iron regulator)
- SMARCB1 (SWI/SNF related BAF chromatin remodeling complex subunit B1)
- FOXL2 (forkhead box L2)
- HARS2 (histidyl-tRNA synthetase 2, mitochondrial)
- CYP17A1 (cytochrome P450 family 17 subfamily A member 1)
- CYP19A1 (cytochrome P450 family 19 subfamily A member 1)
- POR (cytochrome p450 oxidoreductase)
- SOX3 (SRY-box transcription factor 3)
- OTX2 (orthodenticle homeobox 2)
- PRLR (prolactin receptor)
- FSHB (follicle stimulating hormone subunit beta)
- LIG4 (DNA ligase 4)
- MEN1 (menin 1)
- POU1F1 (POU class 1 homeobox 1)
- PRL (prolactin)
- CPB2 (carboxypeptidase B2)
- PYY (peptide YY)
- SLC29A3 (solute carrier family 29 member 3)
- PROP1 (PROP paired-like homeobox 1)
- WNT7A (Wnt family member 7A)
- HJV (hemojuvelin BMP co-receptor)
- TNFRSF11B (TNF receptor superfamily member 11b)
- ANTXR1 (ANTXR cell adhesion molecule 1)
- CDH23 (cadherin related 23)
- AIP (AHR interacting HSP90 co-chaperone)
- HFM1 (helicase for meiosis 1)
- NF2 (NF2, moesin-ezrin-radixin like (MERLIN) tumor suppressor)
- WNT4 (Wnt family member 4)
- PDGFB (platelet derived growth factor subunit B)
- TWNK (twinkle mtDNA helicase)
- HESX1 (HESX homeobox 1)
- GLI2 (GLI family zinc finger 2)
- TFR2 (transferrin receptor 2)
- LHX4 (LIM homeobox 4)
- SUFU (SUFU negative regulator of hedgehog signaling)
- BMP2 (bone morphogenetic protein 2)
- FSHR (follicle stimulating hormone receptor)
